Organism: Homo sapiens
Source: miEAA, GO Annotations indirect mature

microRNAs (3):
hsa-miR-218-5p, hsa-miR-335-5p, hsa-miR-34a-5p

microRNA set: regulation of lipid catabolic process (GO:0050994)
